Pelodiscus sinensis: curated Gene Ontology annotations
Source: UniProt-GOA
Evidence codes: IDA direct assay; ISS sequence or structural similarity; TAS traceable author statement

DNA binding (molecular function, GO:0003677)
- PsLEF-1 (Lymphoid enhancer-binding factor 1): enables, ISS PMID:15642085; enables, ISS

DNA binding, bending (molecular function, GO:0008301)
- Q5QE62 (High mobility group protein B3): enables, ISS
- PsLEF-1: enables, ISS PMID:15642085; enables, ISS
- HMGB3 (High mobility group protein B3): enables, ISS
- K7FJB3 (HMG box domain-containing protein): enables, ISS
- HMGB2 (High mobility group protein B2): enables, ISS

DNA-binding transcription activator activity, RNA polymerase II-specific (molecular function, GO:0001228)
- PsLEF-1: enables, ISS PMID:15642085

DNA-binding transcription factor activity (molecular function, GO:0003700)
- PsLEF-1: enables, ISS PMID:15642085

DNA-binding transcription factor activity, RNA polymerase II-specific (molecular function, GO:0000981)
- PsLEF-1: enables, ISS PMID:15642085

DNA-binding transcription factor binding (molecular function, GO:0140297)
- EIF4E (Eukaryotic translation initiation factor 4E): enables, ISS

RNA polymerase II cis-regulatory region sequence-specific DNA binding (molecular function, GO:0000978)
- PsLEF-1: enables, ISS PMID:15642085
- NRF1 (Nuclear respiratory factor 1 NLS/DNA-binding dimerisation domain-containing protein): enables, ISS

Wnt-protein binding (molecular function, GO:0017147)
- APCDD1 (Protein APCDD1): enables, ISS

all-trans-retinyl-ester hydrolase, 11-cis retinol forming activity (molecular function, GO:0052885)
- RPE65 (Retinoid isomerohydrolase): enables, ISS

alpha-actinin binding (molecular function, GO:0051393)
- ACTN1 (Actinin alpha 1): enables, ISS

aralkylamine N-acetyltransferase activity (molecular function, GO:0004059)
- AANAT (Serotonin N-acetyltransferase): enables, ISS (occurs in pineal body)

bubble DNA binding (molecular function, GO:0000405)
- K7FJB3: enables, ISS

calcium ion binding (molecular function, GO:0005509)
- TNNC1 (Troponin C, slow skeletal and cardiac muscles): enables, ISS

cardiolipin binding (molecular function, GO:1901612)
- RPE65: enables, ISS

chemoattractant activity (molecular function, GO:0042056)
- PsFGF10 (Fibroblast growth factor): enables, ISS

chromatin binding (molecular function, GO:0003682)
- PsLEF-1: enables, ISS PMID:15642085

cis-regulatory region sequence-specific DNA binding (molecular function, GO:0000987)
- HMGB2: enables, ISS

creatine kinase activity (molecular function, GO:0004111)
- CKB (creatine kinase): enables, ISS
- H6X1L2 (creatine kinase): enables, ISS

enzyme binding (molecular function, GO:0019899)
- EIF4E: enables, ISS

eukaryotic initiation factor 4G binding (molecular function, GO:0031370)
- EIF4E: enables, ISS

four-way junction DNA binding (molecular function, GO:0000400)
- Q5QE62: enables, ISS
- HMGB3: enables, ISS
- K7FJB3: enables, ISS
- HMGB2: enables, ISS

glyceraldehyde-3-phosphate dehydrogenase (NAD+) (phosphorylating) activity (molecular function, GO:0004365)
- GAPDH (Glyceraldehyde-3-phosphate dehydrogenase): enables, ISS

growth factor activity (molecular function, GO:0008083)
- PsFGF10: enables, ISS

identical protein binding (molecular function, GO:0042802)
- TGFB3 (Transforming growth factor beta-3 proprotein): enables, ISS

ligand-gated sodium channel activity (molecular function, GO:0015280)
- SCNN1G (Epithelial sodium channel subunit gamma): contributes to, ISS
- SCNN1B (Epithelial sodium channel subunit beta): contributes to, ISS

microtubule binding (molecular function, GO:0008017)
- GAPDH: enables, ISS

non-sequence-specific DNA binding, bending (molecular function, GO:0044378)
- K7FJB3: enables, ISS

peptidyl-cysteine S-nitrosylase activity (molecular function, GO:0035605)
- GAPDH: enables, ISS

phosphatidylcholine binding (molecular function, GO:0031210)
- RPE65: enables, ISS

phosphatidylinositol-4,5-bisphosphate phospholipase C activity (molecular function, GO:0004435)
- PLCB1 (1-phosphatidylinositol 4,5-bisphosphate phosphodiesterase): enables, ISS

phosphatidylserine binding (molecular function, GO:0001786)
- RPE65: enables, ISS

protein homodimerization activity (molecular function, GO:0042803)
- ACTN1: enables, ISS
- NRF1: enables, ISS

sequence-specific DNA binding (molecular function, GO:0043565)
- PsLEF-1: enables, ISS PMID:15642085

sodium channel activity (molecular function, GO:0005272)
- SCNN1A (Epithelial sodium channel subunit alpha): contributes to, ISS

sodium ion transmembrane transporter activity (molecular function, GO:0015081)
- SCNN1A: contributes to, ISS

supercoiled DNA binding (molecular function, GO:0097100)
- K7FJB3: enables, ISS

transcription cis-regulatory region binding (molecular function, GO:0000976)
- PsLEF-1: enables, ISS PMID:15642085

transcription corepressor activity (molecular function, GO:0003714)
- HDAC3 (Histone deacetylase 3): enables, ISS

transcription factor binding (molecular function, GO:0008134)
- PsLEF-1: enables, ISS PMID:15642085

transforming growth factor beta binding (molecular function, GO:0050431)
- TGFB3: enables, ISS
- TGFBR1 (TGF-beta receptor type-1): enables, ISS

transforming growth factor beta receptor activity, type I (molecular function, GO:0005025)
- TGFBR1: enables, ISS

type I transforming growth factor beta receptor binding (molecular function, GO:0034713)
- TGFB3: enables, ISS

type II transforming growth factor beta receptor binding (molecular function, GO:0005114)
- TGFB3: enables, ISS

type III transforming growth factor beta receptor binding (molecular function, GO:0034714)
- TGFB3: enables, ISS

vinculin binding (molecular function, GO:0017166)
- ACTN1: enables, ISS

voltage-gated monoatomic ion channel activity (molecular function, GO:0005244)
- NTRK2 (Tyrosine-protein kinase receptor): enables, ISS

B cell proliferation (biological process, GO:0042100)
- PsLEF-1: involved in, ISS PMID:15642085

BMP signaling pathway (biological process, GO:0030509)
- PsLEF-1: involved in, ISS PMID:15642085

DNA geometric change (biological process, GO:0032392)
- Q5QE62: involved in, ISS
- HMGB3: involved in, ISS
- K7FJB3: involved in, ISS
- HMGB2: involved in, ISS

ERK1 and ERK2 cascade (biological process, GO:0070371)
- PsFGF10: involved in, ISS

G protein-coupled acetylcholine receptor signaling pathway (biological process, GO:0007213)
- K7FP50 (Guanine nucleotide-binding protein subunit alpha): involved in, ISS (occurs in pinealocyte)

T cell receptor V(D)J recombination (biological process, GO:0033153)
- PsLEF-1: involved in, ISS PMID:15642085

T-helper 1 cell differentiation (biological process, GO:0045063)
- PsLEF-1: involved in, ISS PMID:15642085

Wnt signaling pathway (biological process, GO:0016055)
- PsLEF-1: involved in, ISS PMID:15642085

absorption of visible light (biological process, GO:0016038)
- K7G6U2 (Rhodopsin): involved in, ISS

activin receptor signaling pathway (biological process, GO:0032924)
- TGFBR1: involved in, ISS

alpha-beta T cell differentiation (biological process, GO:0046632)
- PsLEF-1: involved in, ISS PMID:15642085

anatomical structure regression (biological process, GO:0060033)
- PsLEF-1: involved in, ISS PMID:15642085

apoptotic process involved in blood vessel morphogenesis (biological process, GO:1902262)
- PsLEF-1: involved in, ISS PMID:15642085

apoptotic process involved in morphogenesis (biological process, GO:0060561)
- PsLEF-1: involved in, ISS PMID:15642085

atrioventricular valve formation (biological process, GO:0003190)
- OLFM1 (Olfactomedin-like domain-containing protein): involved in, ISS

branching involved in blood vessel morphogenesis (biological process, GO:0001569)
- PsLEF-1: involved in, ISS PMID:15642085

branching morphogenesis of an epithelial tube (biological process, GO:0048754)
- PsFGF10: involved in, ISS

cardiac epithelial to mesenchymal transition (biological process, GO:0060317)
- TGFBR1: involved in, ISS
- OLFM1: involved in, ISS

cell development (biological process, GO:0048468)
- PsLEF-1: involved in, ISS PMID:15642085

cell-cell junction assembly (biological process, GO:0007043)
- FLCN (Folliculin): involved in, ISS

cell-cell junction organization (biological process, GO:0045216)
- TGFB3: involved in, ISS

chondrocyte development (biological process, GO:0002063)
- BMPR1B (Serine/threonine-protein kinase receptor): involved in, ISS

defense response to Gram-negative bacterium (biological process, GO:0050829)
- HMGB2: involved in, ISS

defense response to Gram-positive bacterium (biological process, GO:0050830)
- HMGB2: involved in, ISS

dentate gyrus development (biological process, GO:0021542)
- PsLEF-1: involved in, ISS PMID:15642085

detection of hypoxia (biological process, GO:0070483)
- TGFB3: involved in, ISS

embryonic limb morphogenesis (biological process, GO:0030326)
- PsLEF-1: involved in, ISS PMID:15642085

endochondral bone morphogenesis (biological process, GO:0060350)
- BMPR2 (Bone morphogenetic protein receptor type-2): involved in, ISS
- BMPR1B: involved in, ISS

endothelial cell activation (biological process, GO:0042118)
- TGFBR1: involved in, ISS

energy homeostasis (biological process, GO:0097009)
- FLCN: involved in, ISS

entrainment of circadian clock (biological process, GO:0009649)
- K7FP50: involved in, ISS (occurs in pinealocyte)

epithelial to mesenchymal transition (biological process, GO:0001837)
- PsLEF-1: involved in, ISS PMID:15642085

face morphogenesis (biological process, GO:0060325)
- PsLEF-1: involved in, ISS PMID:15642085
- TGFB3: involved in, ISS

forebrain neuroblast division (biological process, GO:0021873)
- PsLEF-1: involved in, ISS PMID:15642085

forebrain radial glial cell differentiation (biological process, GO:0021861)
- PsLEF-1: involved in, ISS PMID:15642085

formation of radial glial scaffolds (biological process, GO:0021943)
- PsLEF-1: involved in, ISS PMID:15642085

heart development (biological process, GO:0007507)
- TGFBR1: involved in, ISS

heat generation (biological process, GO:0031649)
- PRKAA1 (5'-AMP-activated protein kinase catalytic subunit alpha-1): involved in, ISS

hemopoiesis (biological process, GO:0030097)
- FLCN: involved in, ISS

hippocampus development (biological process, GO:0021766)
- PsLEF-1: involved in, ISS PMID:15642085

inflammatory response to antigenic stimulus (biological process, GO:0002437)
- HMGB2: involved in, ISS

intracellular signal transduction (biological process, GO:0035556)
- FLCN: involved in, ISS
- TGFBR1: involved in, ISS

light absorption (biological process, GO:0016037)
- K7G6U2: involved in, ISS

mRNA stabilization (biological process, GO:0048255)
- VIP (Glucagon / GIP / secretin / VIP family domain-containing protein): involved in, ISS

mesenchymal cell differentiation (biological process, GO:0048762)
- TGFBR1: involved in, ISS

mesenchyme migration (biological process, GO:0090131)
- ACTG2 (Actin gamma 2, smooth muscle): involved in, ISS
- ACTA1 (Actin alpha 1, skeletal muscle): involved in, ISS
- ACTA2 (Actin alpha 2, smooth muscle): involved in, ISS

microtubule cytoskeleton organization (biological process, GO:0000226)
- GAPDH: involved in, ISS

negative regulation of DNA-templated transcription (biological process, GO:0045892)
- PsLEF-1: involved in, ISS PMID:15642085

negative regulation of ERK1 and ERK2 cascade (biological process, GO:0070373)
- FLCN: involved in, ISS

negative regulation of Rho protein signal transduction (biological process, GO:0035024)
- FLCN: involved in, ISS

negative regulation of TOR signaling (biological process, GO:0032007)
- FLCN: involved in, ISS

negative regulation of Wnt signaling pathway (biological process, GO:0030178)
- APCDD1: involved in, ISS

negative regulation of cell population proliferation (biological process, GO:0008285)
- TGFB3: involved in, ISS

negative regulation of cell proliferation involved in kidney development (biological process, GO:1901723)
- FLCN: involved in, ISS

negative regulation of chondrocyte proliferation (biological process, GO:1902731)
- BMPR1B: involved in, ISS

negative regulation of gene expression (biological process, GO:0010629)
- OLFM1: involved in, ISS
- HMGB2: involved in, ISS

negative regulation of macrophage cytokine production (biological process, GO:0010936)
- TGFB3: involved in, ISS

negative regulation of myoblast proliferation (biological process, GO:2000818)
- MSTN (Growth/differentiation factor 8): involved in, ISS

negative regulation of phosphatidylinositol 3-kinase/protein kinase B signal transduction (biological process, GO:0051898)
- FLCN: involved in, ISS

negative regulation of satellite cell differentiation (biological process, GO:1902725)
- MSTN: involved in, ISS

negative regulation of skeletal muscle satellite cell proliferation (biological process, GO:1902723)
- MSTN: involved in, ISS

negative regulation of striated muscle tissue development (biological process, GO:0045843)
- PsLEF-1: involved in, ISS PMID:15642085

negative regulation of transcription by RNA polymerase II (biological process, GO:0000122)
- PsLEF-1: involved in, ISS PMID:15642085
- FLCN: involved in, ISS

neuron apoptotic process (biological process, GO:0051402)
- GAPDH: involved in, ISS

odontogenesis of dentin-containing tooth (biological process, GO:0042475)
- PsLEF-1: involved in, ISS PMID:15642085

paraxial mesoderm formation (biological process, GO:0048341)
- PsLEF-1: involved in, ISS PMID:15642085

peptidyl-cysteine S-trans-nitrosylation (biological process, GO:0035606)
- GAPDH: involved in, ISS

phototransduction, visible light (biological process, GO:0007603)
- K7FP50: involved in, ISS (occurs in pinealocyte)

positive chemotaxis (biological process, GO:0050918)
- PsFGF10: involved in, ISS

positive regulation of ATP-dependent activity (biological process, GO:0032781)
- PsFGF10: involved in, ISS

positive regulation of DNA repair (biological process, GO:0045739)
- PsFGF10: involved in, ISS

positive regulation of DNA-templated transcription (biological process, GO:0045893)
- PsLEF-1: involved in, ISS PMID:15642085
- TGFB3: involved in, ISS
- TGFBR1: involved in, ISS

positive regulation of G1/S transition of mitotic cell cycle (biological process, GO:1900087)
- PsFGF10: involved in, ISS

positive regulation of MAPK cascade (biological process, GO:0043410)
- PsFGF10: involved in, ISS

positive regulation of TOR signaling (biological process, GO:0032008)
- FLCN: involved in, ISS

positive regulation of apoptotic process (biological process, GO:0043065)
- FLCN: involved in, ISS

positive regulation of canonical NF-kappaB signal transduction (biological process, GO:0043123)
- GAPDH: involved in, ISS

positive regulation of cartilage development (biological process, GO:0061036)
- BMPR2: involved in, ISS
- BMPR1B: involved in, ISS

positive regulation of cell population proliferation (biological process, GO:0008284)
- TGFB3: involved in, ISS

positive regulation of collagen biosynthetic process (biological process, GO:0032967)
- TGFB3: involved in, ISS

positive regulation of endothelial cell proliferation (biological process, GO:0001938)
- TGFBR1: involved in, ISS

positive regulation of epithelial cell proliferation (biological process, GO:0050679)
- PsFGF10: involved in, ISS

positive regulation of epithelial to mesenchymal transition (biological process, GO:0010718)
- TGFB3: involved in, ISS
- OLFM1: involved in, ISS

positive regulation of gene expression (biological process, GO:0010628)
- ACTG2: involved in, ISS (has input UniProtKB:E1C3A6)
- TGFBR1: involved in, ISS
- ACTA1: involved in, ISS (has input UniProtKB:E1C3A6)
- OLFM1: involved in, ISS
- HMGB2: involved in, ISS
- ACTA2: involved in, ISS (has input UniProtKB:E1C3A6)

positive regulation of keratinocyte migration (biological process, GO:0051549)
- PsFGF10: involved in, ISS

positive regulation of lymphocyte proliferation (biological process, GO:0050671)
- PsFGF10: involved in, ISS

positive regulation of transcription by RNA polymerase II (biological process, GO:0045944)
- PsLEF-1: involved in, ISS PMID:15642085

positive regulation of transforming growth factor beta receptor signaling pathway (biological process, GO:0030511)
- FLCN: involved in, ISS

positive regulation of type I interferon production (biological process, GO:0032481)
- GAPDH: involved in, ISS

prolactin secretion (biological process, GO:0070459)
- VIP: involved in, ISS

protein stabilization (biological process, GO:0050821)
- GAPDH: involved in, ISS

protein sumoylation (biological process, GO:0016925)
- SUMO1 (Small ubiquitin-related modifier): involved in, ISS

proteoglycan biosynthetic process (biological process, GO:0030166)
- BMPR2: involved in, ISS
- BMPR1B: involved in, ISS

regulation of TOR signaling (biological process, GO:0032006)
- FLCN: involved in, ISS

regulation of Wnt signaling pathway (biological process, GO:0030111)
- PsLEF-1: involved in, ISS PMID:15642085

regulation of cell-cell adhesion (biological process, GO:0022407)
- PsLEF-1: involved in, ISS PMID:15642085

regulation of dendrite extension (biological process, GO:1903859)
- NTRK2: involved in, ISS

regulation of epithelial to mesenchymal transition (biological process, GO:0010717)
- TGFBR1: involved in, ISS

regulation of gene expression (biological process, GO:0010468)
- TGFBR1: involved in, ISS

regulation of neurogenesis (biological process, GO:0050767)
- HMGB2: involved in, ISS

regulation of pro-B cell differentiation (biological process, GO:2000973)
- FLCN: involved in, ISS

regulation of stem cell proliferation (biological process, GO:0072091)
- HMGB2: involved in, ISS

regulation of transcription by RNA polymerase II (biological process, GO:0006357)
- PsLEF-1: involved in, ISS PMID:15642085

response to acadesine (biological process, GO:1904101)
- PRKAA1: involved in, ISS

response to antibiotic (biological process, GO:0046677)
- HSP90AA1 (Histidine kinase/HSP90-like ATPase domain-containing protein): involved in, ISS

response to cold (biological process, GO:0009409)
- hsp70 (Inducible heat shock protein 70): involved in, ISS
- HSPD1 (60 kDa heat shock protein, mitochondrial): involved in, ISS
- HSP90AA1: involved in, ISS
- Hsp70 (Inducible heat shock protein 70): involved in, ISS

response to growth hormone (biological process, GO:0060416)
- AKT1 (RAC-alpha serine/threonine-protein kinase): involved in, ISS

response to heat (biological process, GO:0009408)
- hsp70: involved in, ISS
- HSP90AA1: involved in, ISS
- Hsp70: involved in, ISS

response to hypoxia (biological process, GO:0001666)
- TGFB3: involved in, ISS

response to insulin-like growth factor stimulus (biological process, GO:1990418)
- AKT1: involved in, ISS

response to lipopolysaccharide (biological process, GO:0032496)
- HMGB2: involved in, ISS

response to progesterone (biological process, GO:0032570)
- TGFB3: involved in, ISS

roof of mouth development (biological process, GO:0060021)
- PsLEF-1: involved in, ISS PMID:15642085

salivary gland morphogenesis (biological process, GO:0007435)
- TGFB3: involved in, ISS

sarcomere organization (biological process, GO:0045214)
- ACTN1: involved in, ISS (occurs in skeletal muscle myoblast)

sensory perception of taste (biological process, GO:0050909)
- PsLEF-1: involved in, ISS PMID:15642085

skeletal muscle fiber development (biological process, GO:0048741)
- ACTN1: involved in, ISS (occurs in skeletal muscle myoblast)

skeletal muscle satellite cell migration (biological process, GO:1902766)
- RHOC (Ras homolog family member C): involved in, ISS
- K7GAD8 (Ras homolog family member A): involved in, ISS

sodium ion transmembrane transport (biological process, GO:0035725)
- SCNN1A: involved in, ISS
- SCNN1G: involved in, ISS
- SCNN1B: involved in, ISS

somitogenesis (biological process, GO:0001756)
- PsLEF-1: involved in, ISS PMID:15642085

sprouting angiogenesis (biological process, GO:0002040)
- PsLEF-1: involved in, ISS PMID:15642085

thymus development (biological process, GO:0048538)
- PsFGF10: involved in, ISS

tongue development (biological process, GO:0043586)
- PsLEF-1: involved in, ISS PMID:15642085

trachea gland development (biological process, GO:0061153)
- PsLEF-1: involved in, ISS PMID:15642085

transforming growth factor beta receptor signaling pathway (biological process, GO:0007179)
- TGFB3: involved in, ISS
- TGFBR1: involved in, ISS

urothelial cell proliferation (biological process, GO:0050674)
- PsFGF10: involved in, ISS

vasculature development (biological process, GO:0001944)
- PsLEF-1: involved in, ISS PMID:15642085

wound healing (biological process, GO:0042060)
- PsFGF10: involved in, ISS

wound healing, spreading of cells (biological process, GO:0044319)
- RHOC: involved in, ISS
- K7GAD8: involved in, ISS

apical plasma membrane (cellular component, GO:0016324)
- SCNN1A: is active in, ISS; located in, ISS
- SCNN1G: located in, ISS
- SCNN1B: located in, ISS

axon (cellular component, GO:0030424)
- K7FRV9 (Neuronal acetylcholine receptor subunit alpha-7): located in, ISS (part of midbrain; part of diencephalic nucleus; part of neuropil)

bicellular tight junction (cellular component, GO:0005923)
- ACTN1: located in, ISS

cell body (cellular component, GO:0044297)
- ACTG2: located in, ISS (part of mesenchymal stem cell)
- ACTA1: located in, ISS (part of mesenchymal stem cell)
- ACTA2: located in, ISS (part of mesenchymal stem cell)

cell leading edge (cellular component, GO:0031252)
- ACTN1: located in, ISS

cell surface (cellular component, GO:0009986)
- PsFGF10: located in, ISS; is active in, ISS

cell-cell contact zone (cellular component, GO:0044291)
- FLCN: colocalizes with, ISS

chromatin (cellular component, GO:0000785)
- HMGB2: located in, ISS

cytoplasm (cellular component, GO:0005737)
- SCNN1A: located in, ISS
- PsLEF-1: located in, ISS PMID:15642085
- GAPDH: located in, ISS
- ACTG2: located in, ISS (part of mesenchymal stem cell)
- K7FRV9: located in, ISS (part of midbrain; part of diencephalic nucleus; part of neuropil)
- FLCN: located in, ISS
- EIF2S1 (Eukaryotic translation initiation factor 2 subunit 1): located in, ISS
- ACTA1: located in, ISS (part of mesenchymal stem cell)
- HSP90AA1: located in, ISS
- EIF4E: located in, ISS
- HMGB2: located in, ISS
- ACTA2: located in, ISS (part of mesenchymal stem cell)

cytoplasmic vesicle membrane (cellular component, GO:0030659)
- SCNN1B: located in, ISS

cytoskeleton (cellular component, GO:0005856)
- ACTG1 (ACTG protein): located in, ISS
- K7F0D9 (Beta-actin): located in, ISS

cytosol (cellular component, GO:0005829)
- GAPDH: located in, ISS

dendrite (cellular component, GO:0030425)
- K7FRV9: located in, ISS (part of midbrain; part of diencephalic nucleus; part of neuropil)

dense body (cellular component, GO:0097433)
- ACTN1: located in, ISS
- ACTG1: located in, ISS
- K7F0D9: located in, ISS

extracellular matrix (cellular component, GO:0031012)
- TGFB3: located in, ISS

extracellular region (cellular component, GO:0005576)
- CKB: located in, ISS
- PsFGF10: located in, ISS
- H6X1L2: located in, ISS
- HMGB2: located in, ISS
- APCDD1: located in, TAS PMID:15642085

filopodium (cellular component, GO:0030175)
- ACTG2: located in, ISS (part of mesenchymal stem cell)
- ACTA1: located in, ISS (part of mesenchymal stem cell)
- ACTA2: located in, ISS (part of mesenchymal stem cell)

focal adhesion (cellular component, GO:0005925)
- ACTN1: located in, ISS
- ACTG1: located in, ISS
- K7F0D9: located in, ISS

inner dense plaque of desmosome (cellular component, GO:0090637)
- ACTN1: located in, ISS

lamellipodium (cellular component, GO:0030027)
- ACTN1: located in, ISS
- ACTG2: located in, ISS (part of mesenchymal stem cell)
- ACTA1: located in, ISS (part of mesenchymal stem cell)
- ACTA2: located in, ISS (part of mesenchymal stem cell)

lateral plasma membrane (cellular component, GO:0016328)
- ACTN1: located in, ISS

membrane (cellular component, GO:0016020)
- K7FP50: located in, ISS (part of retina; part of pineal body)
- TGFBR1: located in, ISS
- RPE65: located in, ISS

microtubule cytoskeleton (cellular component, GO:0015630)
- GAPDH: located in, ISS

midbody (cellular component, GO:0030496)
- FLCN: colocalizes with, ISS

myosin filament (cellular component, GO:0032982)
- ACTG2: located in, ISS

nucleus (cellular component, GO:0005634)
- PsBeta-catenin (Beta-catenin homologue): located in, IDA PMID:15642085
- PROX1 (Prospero domain-containing protein): located in, ISS
- PsLEF-1: located in, ISS PMID:15642085
- GAPDH: located in, ISS
- NRF1: located in, ISS
- ACTR6 (Actin-related protein 6): located in, ISS
- FLCN: located in, ISS
- PsFGF10: located in, ISS
- HSP90AA1: located in, ISS
- HMGB2: located in, ISS

outer dense plaque of desmosome (cellular component, GO:0090636)
- ACTN1: located in, ISS

perikaryon (cellular component, GO:0043204)
- K7FRV9: located in, ISS (part of midbrain; part of diencephalic nucleus; part of neuropil)

perinuclear region of cytoplasm (cellular component, GO:0048471)
- EIF4E: located in, ISS

photoreceptor outer segment (cellular component, GO:0001750)
- K7FP50: located in, ISS (part of retina)

plasma membrane (cellular component, GO:0005886)
- ACTG1: located in, ISS
- K7F0D9: located in, ISS
- FLCN: located in, ISS
- PRKCA (Protein kinase C): located in, ISS
- PsFGF10: located in, ISS
- APCDD1: located in, ISS

sarcolemma (cellular component, GO:0042383)
- ACTN1: located in, ISS

smooth muscle dense body (cellular component, GO:0030486)
- ACTN1: located in, ISS

sodium channel complex (cellular component, GO:0034706)
- SCNN1A: part of, ISS

stress fiber (cellular component, GO:0001725)
- ACTN1: located in, ISS

terminal web (cellular component, GO:1990357)
- ACTN1: located in, ISS

transcription regulator complex (cellular component, GO:0005667)
- PsLEF-1: part of, ISS PMID:15642085

zonula adherens (cellular component, GO:0005915)
- ACTN1: located in, ISS
